Structure: P3/4L
Species: Caenorhabditis elegans
Database: WormBase anatomy annotations
Description: Postembryonic blast cells for ventral cord motorneurons, ventral hypodermis, vulva, male preanal ganglion; ventral hypodermis in L1
Identifier: WBbt:0004418
Parent terms: is a ventral cord blast cell

Genes expressed here (2):
- pax-3 (Paired box protein 3 homolog): WBPaper00049356
- plx-2 (Plexin-2): WBPaper00040551
